Organism: Homo sapiens
Source: TransmiR v3, literature

Activated microRNAs (47):
- hsa-mir-146a: HIEC-6 ;HEK-293T, ChIP, Luciferase reporter assay; PMID 25607648, 34563711
- hsa-mir-197: PMID 25208211
- hsa-mir-27b: PMID 24341525
- hsa-mir-125b-1: Huh7, Luciferase reporter assay; PMID 29541414
- hsa-mir-543: HEK-293T, Luciferase reporter assay; PMID 31941838
- hsa-mir-24: PMID 22153071
- hsa-mir-216a: SKOV3, Luciferase reporter assay; PMID 30061175
- hsa-mir-143: PMID 27767041
- hsa-mir-15a: feedback loop; HUVEC-EA.hy926, Luciferase reporter assay; PMID 23725032, 33456354
- hsa-mir-29b-1: feedback loop; PMID 26108174
- hsa-mir-183: PMID 25873390
- hsa-mir-7-1: SH-SY5Y;SK-N-SH, ChIP, Luciferase reporter assay; PMID 35773961
- hsa-mir-539: HepG2.2.15;HepAD38, ChIP, Luciferase reporter assay; PMID 30981758
- hsa-mir-93: HEK-293T, ChIP, Luciferase reporter assay; PMID 33230258
- hsa-mir-184: PMID 23696368
- hsa-mir-24-1: PMID 24341525
- hsa-mir-629: PMID 22153071
- hsa-mir-181b-1: feedback loop; PMID 20797623
- hsa-mir-19b-1: KYSE150;KYSE520, Luciferase reporter assay; PMID 19390056, 33660414
- hsa-mir-106a: HepG2, ChIP, Luciferase reporter assay; PMID 36656267
- hsa-mir-20a: feedback loop; PMID 19390056
- hsa-mir-214: feedback loop; PMID 26055138
- hsa-mir-378d-1: CAL51, Luciferase reporter assay; PMID 33823894
- hsa-mir-135b: HEK-293T, ChIP, Luciferase reporter assay; posterior longitudinal ligament cells, ChIP, Luciferase reporter assay, GST pull-down assays; PMID 22042699, 33990540, 36305971
- hsa-mir-25: ARPE-19, ChIP; PMID 29210651
- hsa-mir-181a: PMID 26028030
- hsa-mir-96: PMID 25873390
- hsa-mir-23b: PMID 24341525
- hsa-mir-130b: HEK-293 T, ChIP, Luciferase reporter assay; PMID 36217202
- hsa-mir-29a: PMID 26108174
- hsa-mir-181b: PMID 27189061
- hsa-mir-146b: PMID 24473196, 24667374, 24762632, 26451077
- hsa-mir-17: feedback loop; PMID 19390056
- hsa-mir-499: SGC-7901, Luciferase reporter assay; PMID 31859425
- hsa-mir-384: Jurkat, EMSA, ChIP, Luciferase reporter assay; PMID 31737624
- hsa-mir-29c: PMID 26108174
- hsa-mir-19a: HEK-293T, ChIP, Luciferase reporter assay; PMID 19390056, 34796092
- hsa-mir-378a: CAL51, Luciferase reporter assay; PMID 33823894
- hsa-mir-30c-1: PMID 24341525
- hsa-mir-328: THLE-2, ChIP; PMID 32228643
- hsa-mir-182: PMID 27246830, 25873390
- hsa-mir-16-1: feedback loop; PMID 23725032
- hsa-mir-125b-2: feedback loop; PMID 24341525
- hsa-mir-29b-2: feedback loop; PMID 26108174
- hsa-mir-215: HIEC-6 ;HEK-293T, ChIP, Luciferase reporter assay; PMID 34563711
- hsa-mir-18a: feedback loop; Caco-2, Luciferase reporter assay; PMID 19390056, 29896300
- hsa-mir-125b: feedback loop; PMID 22093834

Repressed microRNAs (19):
- hsa-let-7d: PMID 20395557
- hsa-mir-1: PMID 26852690
- hsa-mir-124: PMID 27753084
- hsa-mir-124-1: Su.86.86, ChIP, Luciferase reporter assay; PMID 33172931
- hsa-mir-1254: HCT116, ChIP, Luciferase reporter assay; PMID 35615012
- hsa-mir-150: PMID 26258416
- hsa-mir-200c: PMID 25840984
- hsa-mir-204: UM-SCC1, ChIP; PMID 23975026, 24321270, 24613926, 31938073
- hsa-mir-218: PMID 25943352
- hsa-mir-22: feedback loop; PMID 26244872
- hsa-mir-26a-1: feedback loop; PMID 23338972
- hsa-mir-26b: HEK-293T, Luciferase reporter assay; PMID 36737782
- hsa-mir-30a: HT29, ChIP; PMID 33023006
- hsa-mir-34a: A549, ChIP; PMID 24642471, 26036628, 28988111
- hsa-mir-374b: HEK-293T, ChIP; PMID 36328133
- hsa-mir-383: PMID 26261078
- hsa-mir-451: PMID 23725032
- hsa-mir-520d: PMID 28011625
- hsa-mir-520f: BGC823, ChIP, Luciferase reporter assay; PMID 33500736

microRNAs reported both ways (4):
- hsa-mir-155: SW620, Luciferase reporter assay; HIEC-6;HEK-293T, ChIP, Luciferase reporter assay; PMID 23674757, 23750211, 25092123, 33057139, 34563711
- hsa-mir-21: feedback loop; HCT116, Luciferase reporter assay; EC-9706, Luciferase reporter assay; MCF7, Luciferase reporter assay; HepaRG, ChIP, ChIP-seq; Dental pulp stem cells, ChIP; Human umbilical vein endothelial cells, ChIP, Luciferase reporter assay; U266;LP-1, ChIP; HEK-293T, Luciferase reporter assay; human microvascular endothelial cells, Luciferase reporter assay; PMID 17496199, 20546595, 20797623, 21715655, 24853489, 25031007, 25087183, 25118289, 25365510, 34638550, 35440807, 30068990 and 6 more
- hsa-mir-370: HEK-293T, ChIP, Luciferase reporter assay; PMID 23333300, 36083239
- hsa-mir-92a-1: feedback loop; HEK-293T, Luciferase reporter assay; PMID 19390056, 32703964

Transcription factor: STAT3 (signal transducer and activator of transcription 3)
